Organism: Homo sapiens
Source: ChEA3 tissue library, pancreas
Content: genes co-expressed with the factor in samples of this tissue

Co-expressed genes (300):
CAPN10 LIME1 OGFR UCKL1 DUS1L HGS RHOT2 E4F1 SIRT7 DGKQ POLM SHARPIN UBALD1 GRK2 PNKP TRABD FASTK ZNF205 GSDMD HDAC10 STK25 RABEP2 C1orf159 DHX34 KMT2B
HSF1 EML3 BRAT1 REXO1 CCDC9 BRF1 SPSB3 INTS11 ANAPC2 ARFGAP1 FBXL6 RAB40C FAAP100 CLASRP ZMIZ2 MAP3K11 ANKRD13D PRKD2 LRRC14 TMEM259 DDX51 RFNG TAFAZZIN MIIP RNF31
NFKB2 SLC75A1 PNPLA2 CTDSP1 LZTS2 FZR1 SELENOO AC093838.4 ZNF707 TCIRG1 CEP131 PACS2 ZNF276 GET4 AGAP3 ZFTRAF1 RNPEPL1 DCAF15 ADCK5 RTEL1-TNFRSF6B SAMD10 ELMO3 TBC1D17 RTEL1 PIGQ
LMF2 STK11IP TRMT2A TRIM11 SPATA20 CAPN15 RHBDF2 STXBP2 DENND6B ARHGEF1 MTG2 NAPRT PIDD1 SH2B1 TEPSIN MROH1 MIB2 MED25 PPP1R12C STK11 MIGA2 SSH3 CNKSR1 SF3A2 SIRT6
RASSF7 TRADD ABHD17A SIGIRR ARRDC1 MTA1 ATG4B MED15 TSEN54 SLC12A9 SLC39A13 ARFRP1 WDR90 IRF3 TRAPPC14 KMT5C IL17RC POLRMT CIAO3 GLI4 PCED1A ANKMY1 CDC37 RP11-274B21.3 PFKL
D2HGDH SCRN2 APBA3 EME2 ANKS3 DGAT1 ALDH16A1 KIFC2 NPEPL1 ANKRD11 PPP1R16A LRSAM1 IRF7 CENPT DGKZ ASL IDUA CTBP1 SHROOM1 SULT1A3 TSC2 WASH7P FCHSD1 CSNK1G2 RFX1
SLC8B1 AXIN1 CCDC142 SLX1A LRRC45 PICK1 RNF126 NDOR1 ZDHHC8 ZBTB7A TBC1D10B PRR12 ZNF444 CLCN7 HDAC7 TNK2 TECPR1 MAP2K7 ZNF335 TRMT1 LRFN4 RP4-583P15.15 FAM3A PLEKHH3 TUBGCP6
TMC6 FLYWCH1 CC2D1A SNAPC4 VPS9D1 ZNF513 LCAT EGLN2 FHIP2B XAB2 BICRA ARHGAP27 TMUB1 TRAF2 TRMT61A PML FHOD1 SLC2A4RG FBXW5 TRIM47 CDK5RAP3 INO80B XRCC3 SBNO2 FCSK
MAN2C1 TSNARE1 FBXL8 SLC26A6 GTF2IRD1 SHFL CYBC1 SPPL2B SLC67A1 MAPK8IP3 ZNF692 SYTL1 KLHL17 ATP13A1 SCRIB MIER2 AP5Z1 BCAR1 MICALL2 PHYKPL ZNF316 SYMPK TYK2 ACBD4 MVP
NELFA BCL3 SAP25 FBF1 PTOV1 ATG2A PHKG2 CACTIN LLGL2 ZBTB17 COQ8B DENND4B SH3GLB2 VPS28 PLXNA3 INF2 MNT OSBPL5 CXXC1 EPS8L2 IGHMBP2 PRKRIP1 TRIP10 RECQL5 ARHGEF16
ZNF213 INPP5E WASH6P GGA1 TAF1C NRBP2 ZBTB48 PTK6 RHBDF1 ATAD3B CEP170B DMWD PROSER3 ADAT3 NEK8 TUT1 SH2D3A DTX2P1 TMEM44 ABTB1 ABCA7 FRS3 HSH2D WASHC1 DTX2
SIPA1 NR1H2 PKP3 PRICKLE3 AGAP6 ENGASE MZF1 NUMA1 NAA60 RBCK1 RRN3P3 TELO2 PHRF1 WASH3P WASH2P CHKB TNFRSF25 PRR5 KLHDC4 SNRNP70 LRRC56 EVI5L MAU2 TMEM86B LIPE

Transcription factor: ZGPAT (zinc finger CCCH-type and G-patch domain containing)
